Phenotype: pulmonary alveolar proteinosis
Species: Mus musculus
Database: Mouse Genome Informatics, Mammalian Phenotype annotations of single-gene genotypes
Description: abnormal intra-alveolar accumulation of an amorphous, largely cell-free, surfactant-like lipoproteinaceous material that is not easily cleared from the lungs
Identifier: MP:0010998
Synonyms: alveolar lipoproteinosis; alveolar phospholipidosis; alveolar proteinosis; PAP; pulmonary alveolar lipoproteinosis; pulmonary alveolar phospholipoproteinosis
Parent terms: is a abnormal pulmonary alveolus morphology; is a proteinosis

Genes whose perturbation gives this phenotype (6):
- Adgrf5 (adhesion G protein-coupled receptor F5): Adgrf5<tm1.2Bstc>/Adgrf5<tm1.2Bstc> PMID:23684610
- Copa (coatomer protein complex subunit alpha): Copa<tm1.1Shum>/Copa<+> PMID:32198142
- Csf2 (colony stimulating factor 2 (granulocyte-macrophage)): Csf2<tm1Ard>/Csf2<tm1Ard> PMID:8202532
- Csf2rb (colony stimulating factor 2 receptor, beta, low-affinity (granulocyte-macrophage)): Csf2rb<tm1Cgb>/Csf2rb<tm1Cgb> PMID:7568173
- Npc1 (NPC intracellular cholesterol transporter 1): Npc1<m1N>/Npc1<m1N> PMID:23843985
- Npc2 (NPC intracellular cholesterol transporter 2): Npc2<tm1Plob>/Npc2<tm1Plob> PMID:23843985
